Ciliary part
Homo sapiens, Enrichr library Jensen COMPARTMENTS

Set type: proteins located in a subcellular compartment
Resource: http://compartments.jensenlab.org/

Genes (332):
GUCY2F CEP164 OPN1MW2 TMEM231 POC1B IFT57 KIF3C DRD2 ATG16L1 CYLD IFT88 MKS1 PGAM4 GLI3 CDHR1 TMEM17 ODF2 IFT122 TMEM141 DYNLRB2 CATSPER4 AKAP3 ODAD1 INPP5E DNAI1
BBOF1 CEP126 SPATA6 TAS2R46 CEP131 IFT172 DNAH5 NHERF1 KIF2A PIK3C3 GUCA1A GLI2 PROM2 B9D2 DYNC2H1 PKD1 SQSTM1 RP1 RAB3IP ROM1 RPGR EVC PTCH1 SPA17 SLC26A6
MACIR NPHP4 GUCA1C TBC1D7 OFD1 PRKAR1A CIMAP1A NAPEPLD SSNA1 PRKAR1B KIFAP3 USH1G AKAP4 CNGA1 PACRG DNAH2 DNAH17 FBF1 PROM1 SHANK2 NEK8 IFT56 RP1L1 MAP1LC3B SPEF2
CFAP410 PDE6A PRKAR2A SPAG6 GPR161 IFT38 IFT25 RTTN CCDC183 DAAM1 CEP19 DYNC2I2 TMEM216 APP TCHP PIK3R4 GNAT3 NEDD1 UMOD BBS4 TMEM67 NIN CATSPERD EVC2 TTLL8
DNAH1 CFAP74 TTLL3 KIF3A PHLPP2 TAS2R43 IFT80 DNAH3 MAPT TTLL6 AK2 ARL13B GLIPR1L1 PSEN1 DHRS3 RAB28 WDR19 TTC8 RAB8A GNGT1 ATG5 RSPH9 IFT54 DRC4 BBS9
CCDC40 DEFB1 DYNLL1 ABCA4 KIF19 CIMAP3 IFT22 CCR6 DRD1 GLI1 SPTBN5 CLTB PGK2 FLACC1 TAPT1 ARFGEF2 MNS1 TCTN2 CNGA2 AGBL4 HSP90AA1 GNAT2 AK1 KNCN JADE1
IFT81 CPLANE1 SEPTIN4 CPLANE2 DISC1 DCDC2 SEPTIN12 SCNN1A SNAP29 ENKUR EPS15 GNB1 SHANK3 DNAAF1 MOK MKKS WDR35 SPATA7 DNAI2 KIF7 IFT43 KIF5C TCTN1 GUCA1B GABARAP
DNAH9 GPI IFT140 SEPTIN7 PDE6B NME8 TOGARAM1 MAP4 HK1 CEP41 PRKACA TUBG1 TMEM237 PFKM CCDC63 CFAP221 PKD1L1 INTU CCDC39 EZR TTC21B HYDIN KIF3B DYNLL2 CNGA4
IFT74 RPGRIP1 UNC119B CNGA3 IFT27 CFAP73 SUFU ATG14 SMO DNAH7 CROCC DNAH6 CCSAP CENPF IFT46 GNAT1 ARL6 ATG7 DZIP1 OPN1LW CEP290 TAS2R4 DYNC2LI1 TULP3 SEPTIN2
RHO MARK4 SPEF1 C2CD3 DRD5 CABYR PCDHB8 WDPCP AGBL2 CNGB1 HHIP BBS7 TTBK2 ULK3 AKT1 DRC3 KLC3 TMEM107 AHI1 B9D1 SEPTIN9 DNAAF19 TSPEAR USH2A TOPORS
DRC1 SSX2IP IFT70B KIAA0586 OPN1SW DYNLT4 KIF5A AMBRA1 PKHD1 BBS2 WRAP73 CFAP126 RSPH1 CILK1 CFAP100 DZIP1L PTPN23 EFHC1 IFT20 PCM1 DYNLRB1 EHD3 CFAP418 CETN2 SPAG16
CPAP EHD1 DNALI1 BBIP1 MAK TBC1D30 CEP162 FAM161A PTCHD3 ODAD2 KIF5B CYS1 ODF4 PDE6G GUCY2D GRK7 SCLT1 CC2D2A ARHGAP35 PKD2L1 SAXO1 AK8 DNAJB13 CASK CATSPERG
RP2 PKD2 GRK1 CFAP206 POC1A ATP2B4 CEP89 PRKACG GSTM3 CFAP20 TCTN3 DDX6 ODAD3 KIF17 DNAH8 DYNC2I1 PRKACB GRK4 SPAG17 PRKAR2B RPGRIP1L RSPH4A IFT52 CFAP54 BBS5
CEP20 BBS1 ODF1 CFAP46 SLC26A3 SSTR3 CEP83
